# WP1984 Integrated Breast Cancer Pathway

Organism: Homo sapiens
Source: miEAA, miRWalk Pathways mature

microRNAs (163):
hsa-let-7a-5p hsa-let-7b hsa-let-7b-5p hsa-let-7e-5p hsa-let-7f-5p hsa-let-7g-5p hsa-let-7i-5p hsa-miR-1-3p hsa-miR-100-5p hsa-miR-101-3p hsa-miR-103a-3p hsa-miR-106a-5p hsa-miR-106b-3p hsa-miR-106b-5p hsa-miR-107 hsa-miR-10a-5p hsa-miR-122-5p hsa-miR-1229-3p hsa-miR-124-3p hsa-miR-1245a hsa-miR-125a-5p hsa-miR-125b-5p hsa-miR-126-3p hsa-miR-128-3p hsa-miR-1296-5p
hsa-miR-130a-3p hsa-miR-130b-3p hsa-miR-130b-5p hsa-miR-132-3p hsa-miR-133a-3p hsa-miR-134-5p hsa-miR-137-3p hsa-miR-138-5p hsa-miR-140-5p hsa-miR-143-3p hsa-miR-144-3p hsa-miR-145-5p hsa-miR-146a-5p hsa-miR-147a hsa-miR-148a-3p hsa-miR-148b-3p hsa-miR-149-3p hsa-miR-149-5p hsa-miR-150-5p hsa-miR-152-3p hsa-miR-153-3p hsa-miR-155-5p hsa-miR-15a-5p hsa-miR-15b-5p hsa-miR-16-5p
hsa-miR-17-5p hsa-miR-181a-5p hsa-miR-181b-5p hsa-miR-181c-5p hsa-miR-181d-5p hsa-miR-182-5p hsa-miR-183-5p hsa-miR-185-5p hsa-miR-186-5p hsa-miR-18a-3p hsa-miR-18a-5p hsa-miR-18b-5p hsa-miR-192-5p hsa-miR-193a-3p hsa-miR-193b-3p hsa-miR-194-5p hsa-miR-195-5p hsa-miR-196a-5p hsa-miR-199a-3p hsa-miR-19a-3p hsa-miR-19b-1-5p hsa-miR-19b-3p hsa-miR-200b-3p hsa-miR-200c-3p hsa-miR-203a-3p
hsa-miR-205-5p hsa-miR-206 hsa-miR-20a-5p hsa-miR-20b-5p hsa-miR-21-5p hsa-miR-215-5p hsa-miR-216a-5p hsa-miR-217-5p hsa-miR-218-5p hsa-miR-22-3p hsa-miR-221-3p hsa-miR-222-3p hsa-miR-223-3p hsa-miR-224-5p hsa-miR-23a-3p hsa-miR-23b-3p hsa-miR-24-3p hsa-miR-25-3p hsa-miR-26a-5p hsa-miR-26b-5p hsa-miR-27a-3p hsa-miR-28-5p hsa-miR-296-3p hsa-miR-296-5p hsa-miR-29a-3p
hsa-miR-29b-3p hsa-miR-29c-3p hsa-miR-302c-3p hsa-miR-302d-3p hsa-miR-30a-3p hsa-miR-30a-5p hsa-miR-30c-5p hsa-miR-30d-5p hsa-miR-31-5p hsa-miR-32-5p hsa-miR-320a-3p hsa-miR-324-5p hsa-miR-330-3p hsa-miR-331-3p hsa-miR-335-5p hsa-miR-337-3p hsa-miR-33a-5p hsa-miR-342-3p hsa-miR-34a-5p hsa-miR-34b-3p hsa-miR-34b-5p hsa-miR-361-5p hsa-miR-362-3p hsa-miR-365a-3p hsa-miR-372-3p
hsa-miR-373-3p hsa-miR-374a-5p hsa-miR-375-3p hsa-miR-378a-3p hsa-miR-383-5p hsa-miR-423-3p hsa-miR-423-5p hsa-miR-424-5p hsa-miR-429 hsa-miR-449a hsa-miR-449b-5p hsa-miR-455-3p hsa-miR-484 hsa-miR-503-5p hsa-miR-504-5p hsa-miR-520g-3p hsa-miR-520h hsa-miR-590-3p hsa-miR-608 hsa-miR-615-3p hsa-miR-622 hsa-miR-625-5p hsa-miR-659-3p hsa-miR-671-5p hsa-miR-7-5p
hsa-miR-744-5p hsa-miR-766-3p hsa-miR-769-5p hsa-miR-877-3p hsa-miR-9-5p hsa-miR-92a-3p hsa-miR-92b-3p hsa-miR-93-3p hsa-miR-93-5p hsa-miR-96-5p hsa-miR-98-5p hsa-miR-99a-5p hsa-miR-99b-5p
